# autosomal dominant nonsyndromic deafness 7

Organism: Drosophila melanogaster
Source: Alliance of Genome Resources disease annotations
Evidence codes: IEA electronic annotation

An autosomal dominant nonsyndromic deafness that is characterized by progressive high-tone hearing loss and has material basis in variation in the chromosome region 1q21-q23.

Associated genes (1):
- Lmx1a (LIM homeobox transcription factor 1 alpha): implicated via orthology, IEA based on LMX1A (Hsa)

Identifier: DOID:0110591
Synonyms: autosomal dominant deafness 7; AUTOSOMAL DOMINANT NONSYNDROMIC HEARING LOSS 7; DFNA7; LMX1A-RELATED CONDITION; LMX1A-RELATED DISORDERS
Parent terms: is a autosomal dominant nonsyndromic deafness
